# spinocerebellar ataxia 11

Organism: Caenorhabditis elegans
Source: Alliance of Genome Resources disease annotations
Evidence codes: IEA electronic annotation

An autosomal dominant cerebellar ataxia that is characterized by ataxia, nystagmus, pyramidal abnormalities and peripheral neuropathy, has material basis in mutation in the TTBK2 gene.

Associated genes (8):
- C56C10.6 (Protein kinase domain-containing protein): implicated via orthology, IEA based on TTBK2 (Hsa)
- D2045.5 (non-specific serine/threonine protein kinase): implicated via orthology, IEA based on TTBK2 (Hsa)
- F35C11.3 (Protein kinase domain-containing protein): implicated via orthology, IEA based on TTBK2 (Hsa)
- F54H5.2 (Protein kinase domain-containing protein): implicated via orthology, IEA based on TTBK2 (Hsa)
- K06H7.8 (Putative serine/threonine-protein kinase K06H7.1): implicated via orthology, IEA based on TTBK2 (Hsa)
- M05D6.1 (Protein kinase domain-containing protein): implicated via orthology, IEA based on TTBK2 (Hsa)
- tag-191 (Protein kinase domain-containing protein): implicated via orthology, IEA based on TTBK2 (Hsa)
- ttbk-7 (Protein kinase domain-containing protein): implicated via orthology, IEA based on TTBK2 (Hsa)

Identifier: DOID:0050961
Synonyms: SCA11; spinocerebellar ataxia type 11; TTBK2-related condition
Parent terms: is a autosomal dominant cerebellar ataxia
